Organism: Gallus gallus
Source: Gene Ontology annotations
Aspect: biological process
Evidence codes: IEA electronic annotation

Genes annotated directly (1):
- DGKD (diacylglycerol kinase delta): involved in, IEA

GO term: negative regulation of phospholipase C/protein kinase C signal transduction
Any process that stops, prevents or reduces the frequency, rate or extent of phospholipase C/protein kinase C signal transduction.
Identifier: GO:0160195
Synonyms: negative regulation of PLC/PKC signal transduction
Parent terms: is a negative regulation of intracellular signal transduction
Regulates: negatively regulates phospholipase C/protein kinase C signal transduction
